action potential (GO:0001508)
Rattus norvegicus, miEAA, GO Annotations indirect mature

microRNAs (3):
rno-miR-132-3p, rno-miR-139-5p, rno-miR-223-3p
